Organism: Arabidopsis thaliana
Source: Gene Ontology annotations
Aspect: molecular function
Evidence codes: IEA electronic annotation

Genes annotated directly (3):
- G3Pp3 (Major facilitator superfamily protein): enables, IEA
- G3Pp4 (Major facilitator superfamily protein): enables, IEA
- G3Pp5 (Major facilitator superfamily protein): enables, IEA

GO term: glucose 6-phosphate:phosphate antiporter activity
Enables the transfer of a solute or solutes from one side of a membrane to the other according to the reaction: glucose 6-phosphate(out) + phosphate(in) = glucose 6-phosphate(in) + phosphate(out).
Identifier: GO:0061513
Synonyms: glucose 6-phosphate:inorganic phosphate antiporter activity
Parent terms: is a glucose-6-phosphate transmembrane transporter activity; is a hexose-phosphate:phosphate antiporter activity
